# Eip74EF (Ecdysone-induced protein 74EF)

Organism: Drosophila melanogaster
Source: TFLink, small- and large-scale evidence

Targets (2):
Eig71Eg, Eip74EF
